Organism: Homo sapiens
Source: miEAA, miRBase Seed family mature

microRNAs (1):
hsa-miR-412-5p

microRNA set: GGUCGAC
